interstitial cell precursor
Drosophila melanogaster, FlyBase phenotype annotations (phenotypic class, or the anatomical structure affected)

A large basophilic cell that is a precursor of the larval midgut interstitial cells. These cells delaminate from the tip of the posterior midgut primordium during stage 11 to form the midgut interstitial cell primordium. They intercalate back into the midgut epithelium towards the end of stage 14.

Identifier: FBbt:00000446
Synonyms: ICP; large basophilic midgut cell
Parent terms: is a developing embryonic structure; is a somatic precursor cell; is a somatic cell of embryonic/larval midgut primordium; part of midgut interstitial cell primordium

Genes whose perturbation gives this phenotype (1):
- neur (neuralized): neur<11> (embryonic stage 10, increased number) PMID:28400441
